positive regulation of dendrite extension
Sus scrofa, Gene Ontology annotations

Any process that activates or increases the frequency, rate or extent of dendrite extension.

Identifier: GO:1903861
Synonyms: up regulation of dendrite extension; up-regulation of dendrite extension; upregulation of dendrite extension
Parent terms: is a positive regulation of cell growth; is a positive regulation of developmental growth; is a regulation of dendrite extension
Regulates: positively regulates dendrite extension
Aspect: biological process
Evidence codes: IEA electronic annotation

Genes annotated directly: involved in, IEA (11):
- CPNE6 (copine 6)
- SYT3 (synaptotagmin 3)
- RIMS1 (regulating synaptic membrane exocytosis 1)
- SYT4 (synaptotagmin 4)
- RASAL1 (RAS protein activator like 1)
- NEDD4L (NEDD4 like E3 ubiquitin protein ligase)
- PLAA (phospholipase A2 activating protein)
- MUL1 (mitochondrial E3 ubiquitin protein ligase 1)
- SYT2 (synaptotagmin 2)
- SYT1 (synaptotagmin 1)
- CPNE9 (copine family member 9)
